PMC5309787-ncomms14262-s17.xlsx-5-FU PDX-Unnamed 1 STK36
Homo sapiens, Enrichr library Rummagene kinases

Study: PMC5309787
Set type: gene sets mined from supplementary tables of open-access papers
Resource: https://rummagene.com/

Genes (243):
ADAMTS15, ADM, ADTRP, AFMID, AGAP2, ALPG, ALPI, ALPP, ANGPTL4, ANKRD37, ANPEP, ANXA6, AOPEP, APOBR, APOD, AQP1, ASNS, ASXL1, ATP1B1, B3GNT6, BCL10, BCL6, BMP2, BNIP3L, BRI3BP,
C1QL1, CA1, CA2, CA8, CAAP1, CACNG4, CASKIN1, CBFA2T2, CCR6, CD200, CDC42EP5, CEP250, CFD, CHD6, CHN2, CHST5, CHST6, CLGN, CMTR1, CNPY3, COXFA4L2, CPLX2, CPNE1, CPOX, CPS1,
CRACD, CREB3L1, CTSE, CXCR4, CYB5B, CYP2W1, DDX43, DIPK2A, DMAP1, DNAJC22, DNALI1, DPH7, DXO, EGLN3, ENO3, ERO1A, FAHD1, FAM13A, FAM151A, FBXO16, FBXO2, FCGBP, FJX1, FOS, FTL,
GAS2L1, GATAD1, GIGYF1, GJB5, GLIPR2, GNAI1, GPC3, GPR153, GRINA, GSKIP, GSS, GSTM1, GSTM5, GTF2A2, GTF3A, HAVCR1, HDGFL3, HK2, HOXD1, HOXD9, HPCA, HSPB6, HYAL1, IGF2BP1, IL1B,
IRS2, ITLN1, ITLN2, ITM2C, JMJD7-PLA2G4B, KCNS3, KIF26A, KITLG, KLF2, KLF4, KLF9, KLHL42, KYAT1, L1CAM, L3MBTL1, LAMP1, LAT2, LCN15, LDAF1, LDHD, LEFTY1, LIMA1, LRRC26, MAN2C1, MB,
MCRIP1, MEGF6, MME, MOGAT2, MPV17, MPZL2, MRAP2, MUC4, MUTYH, MYCN, MYRIP, NDRG1, NEU1, NPTX2, NXPH4, OBP2A, OBP2B, ODAM, OLFM4, P3H2, P4HA1, P4HA2, PABPC1L, PABPC4, PACS2,
PAG1, PCDHB16, PCSK4, PDK4, PFKFB3, PFN2, PGAM1, PGAM4, PGK1, PIGR, PIWIL1, PLA2G3, PLA2G4B, PLAG1, PLAU, PLCG1, PLCG2, PNCK, POFUT4, POLR2J, POLR2J2, POLR2J3, PRAF2, PRELID2, PRF1,
PRSS33, PTGER2, PTPRR, QSOX2, RAB26, RAI2, RARRES2, RBM39, RBMS1, REG3A, REG3G, REP15, RHBDD2, RHBDL2, RHOV, RSPH9, S100A2, SCAMP5, SCGB2A1, SCGB2A2, SCO1, SEMA3A, SERPINA6, SERPINB1, SIAE,
SIX2, SLC13A2, SLC25A27, SLC28A2, SLC39A13, SLC4A4, SLC5A2, SLC6A8, SLC9A8, SMARCA1, SNX32, SOWAHD, SOX2, SPATA18, SREBF1, ST6GALNAC1, STMN3, STX16, SUPT7L, TAS1R3, TDP2, TEAD2, THEMIS2, TKTL1, TMEM198,
TMEM253, TMEM45A, TMEM50B, TNFSF13, TPSG1, TRIM72, TTI1, UGT2B10, UGT2B11, UGT2B15, UGT2B17, UGT2B28, UGT2B4, UGT2B7, UPK3BL1, WDR35, ZG16, ZNF395
